positive regulation of retinal ganglion cell axon guidance
Macaca mulatta, Gene Ontology annotations

Any process that activates or increases the frequency, rate or extent of retinal ganglion cell axon guidance.

Identifier: GO:1902336
Synonyms: positive regulation of retinal ganglion cell axon pathfinding; up regulation of retinal ganglion cell axon guidance; up regulation of retinal ganglion cell axon pathfinding; up-regulation of retinal ganglion cell axon guidance; up-regulation of retinal ganglion cell axon pathfinding; upregulation of retinal ganglion cell axon guidance
Parent terms: is a regulation of retinal ganglion cell axon guidance; is a positive regulation of axon guidance
Regulates: positively regulates retinal ganglion cell axon guidance
Aspect: biological process
Evidence codes: IEA electronic annotation

Genes annotated directly (1):
- ATOH7 (atonal bHLH transcription factor 7): involved in, IEA
